PI4K2B (Homo sapiens): relations recorded in curated interaction databases

PI4K2B interacts with AKT1 (IntAct/BioGRID) [PMID 18230642, 18624398]; ATG7 (BioGRID) [PMID 33961781]; B4GALT2 (BioGRID) [PMID 33961781]; BAG2 (BioGRID) [PMID 33961781]; BBS7 (BioGRID) [PMID 33961781]; CASR (HPRD) [PMID 11907035]; CCT2 (IntAct/BioGRID) [PMID 30833792]; CCT3 (IntAct/BioGRID) [PMID 30833792]; CCT4 (IntAct/BioGRID) [PMID 30833792]; CCT5 (IntAct/BioGRID) [PMID 30833792]; CCT6A (IntAct/BioGRID) [PMID 30833792]; CCT7 (IntAct/BioGRID) [PMID 30833792]; CCT8 (IntAct/BioGRID) [PMID 30833792]; CD247 (HPRD) [PMID 16337488]; CRYBB3 (BioGRID) [PMID 33961781]; DDX60L (IntAct/BioGRID) [PMID 30833792]; DNAJA2 (BioGRID) [PMID 33961781]; EFNB1 (BioGRID) [PMID 33961781]; EFNB2 (IntAct/BioGRID) [PMID 26186194, 28514442, 33961781]; ELAVL1 (BioGRID) [PMID 19322201]; FAM167A (BioGRID) [PMID 33961781]; FBXW5 (BioGRID) [PMID 33961781]; FCER1A (BioGRID) [PMID 33961781]; FTL (BioGRID) [PMID 33961781]; GATD1 (IntAct/BioGRID) [PMID 28514442, 33961781].
PI4K2B interacts with GFOD1 (IntAct/BioGRID) [PMID 26186194, 28514442, 33961781]; GMPPB (IntAct/BioGRID) [PMID 26186194, 28514442, 33961781]; GPR182 (BioGRID) [PMID 33961781]; GPR45 (BioGRID) [PMID 33961781]; HAVCR2 (IntAct/BioGRID) [PMID 28514442, 33961781]; HCST (BioGRID) [PMID 33961781]; HDAC10 (IntAct/BioGRID) [PMID 28514442, 33961781]; HSP90AA1 (BioGRID) [PMID 21330372]; INF2 (BioGRID) [PMID 33961781]; KBTBD4 (IntAct/BioGRID) [PMID 28514442, 33961781]; KCNE3 (BioGRID) [PMID 33961781]; LRRC61 (BioGRID) [PMID 33961781]; MAGEA9 (BioGRID) [PMID 33961781]; MAGEA9B (BioGRID) [PMID 33961781]; MANSC1 (IntAct/BioGRID) [PMID 28514442, 33961781]; MAP2K2 (BioGRID) [PMID 33961781]; MAPK14 (BioGRID) [PMID 16949365]; NAA11 (BioGRID) [PMID 33961781]; NPAS1 (BioGRID) [PMID 33961781]; ONECUT1 (BIND) [PMID 14988562]; PLAUR (IntAct/BioGRID) [PMID 26186194, 28514442, 33961781]; PPP4R1L (BioGRID) [PMID 33961781]; PSME1 (BioGRID) [PMID 33961781]; RCCD1 (BioGRID) [PMID 33961781]; SIRT6 (IntAct/BioGRID) [PMID 28514442].
PI4K2B interacts with SLC31A1 (BioGRID) [PMID 33961781]; SPINT2 (IntAct/BioGRID) [PMID 26186194, 28514442]; SULT1C4 (BioGRID) [PMID 33961781]; TCP1 (IntAct/BioGRID) [PMID 30833792]; TRIM25 (BioGRID) [PMID 29117863]; TRIP13 (IntAct/BioGRID) [PMID 28514442, 33961781]; TRMU (BioGRID) [PMID 33961781]; TUBB (BioGRID) [PMID 33961781]; WDR5B (BioGRID) [PMID 33961781]; ZNF174 (BioGRID) [PMID 33961781]; ZNRD2 (IntAct/BioGRID) [PMID 28514442, 33961781].